Organism: Homo sapiens
Source: Harmonizome dataset Pathway Commons Protein-Protein Interactions
Set type: interacting protein
Association: protein-protein associations from low-throughput or high-throughput protein-protein interaction data
Measurement: association by data aggregation

Genes (20):
ELAVL1, MUC1, MUC12, MUC13, MUC15, MUC16, MUC17, MUC19, MUC2, MUC20, MUC21, MUC3A, MUC3B, MUC4, MUC5AC, MUC5B, MUC6, MUC7, MUCL1, SELPLG

Set: GALNT4
polypeptide N-acetylgalactosaminyltransferase 4. This gene encodes a member of the UDP-N-acetyl-alpha-D-galactosamine:polypeptide N-acetylgalactosaminyltransferase (GalNAc-T) family of enzymes. GalNAc-Ts initiate mucin-type O-linked glycosylation in the Golgi apparatus by catalyzing the transfer of GalNAc to serine and threonine residues on target proteins. They are characterized by an N-terminal transmembrane domain, a stem region, a lumenal catalytic domain containing a GT1 motif and Gal/GalNAc transferase motif, and a C-terminal ricin/lectin-like domain. GalNAc-Ts have different, but overlapping, substrate specificities and patterns of expression. In vitro, the encoded protein can complement other GalNAc-Ts in the complete O-glycosylation of the mucin-1 tandem repeat and can O-glycosylate the P-selectin glycoprotein ligand-1 molecule. The coding region of this gene is contained within a single exon. Fusion transcripts, which combine part of this gene with the 5' exons of the neighboring POC1B (POC1 centriolar protein homolog B) gene, also exist. [provided by RefSeq, Dec 2010] (NCBI Entrez Gene Database, 8693)
Link: http://www.ncbi.nlm.nih.gov/gene/8693
